# Agenesis of incisor

Organism: Homo sapiens
Source: Human Phenotype Ontology gene annotations

Agenesis of incisor.

Genes with this phenotype in their diseases (4):
- GLI2 (GLI family zinc finger 2): holoprosencephaly 9 (OMIM:610829)
- CDH11 (cadherin 11): Elsahy-Waters syndrome (OMIM:211380, 1/1)
- CDC42BPB (CDC42 binding protein kinase beta): Chilton-Okur-Chung neurodevelopmental syndrome (OMIM:619841, 1/14)
- DLX3 (distal-less homeobox 3): Tricho-dento-osseous syndrome (ORPHA:3352, occasional)

Further genes annotated to more specific terms (32):
- ADAMTS15 (ADAM metallopeptidase with thrombospondin type 1 motif 15)
- ARHGAP29 (Rho GTPase activating protein 29)
- ARHGEF38 (Rho guanine nucleotide exchange factor 38)
- B3GLCT (beta 3-glucosyltransferase)
- BCOR (BCL6 corepressor)
- BLM (BLM RecQ like helicase)
- BMP4 (bone morphogenetic protein 4)
- CDH1 (cadherin 1)
- COBLL1 (cordon-bleu WH2 repeat protein like 1)
- DLG1 (discs large MAGUK scaffold protein 1)
- DLX4 (distal-less homeobox 4)
- EDA (ectodysplasin A)
- EDARADD (EDAR associated via death domain)
- EIF4A3 (eukaryotic translation initiation factor 4A3)
- ERCC3 (ERCC excision repair 3, TFIIH core complex helicase subunit)
- FGFR1 (fibroblast growth factor receptor 1)
- GREM2 (gremlin 2, DAN family BMP antagonist)
- IRF6 (interferon regulatory factor 6)
- LRP6 (LDL receptor related protein 6)
- MSX1 (msh homeobox 1)
- NAA10 (N-alpha-acetyltransferase 10, NatA catalytic subunit)
- NECTIN1 (nectin cell adhesion molecule 1)
- NEK1 (NIMA related kinase 1)
- PAX9 (paired box 9)
- PDGFRA (platelet derived growth factor receptor alpha)
- RIC1 (RIC1 partner of RAB6A GEF complex)
- RIPK4 (receptor interacting serine/threonine kinase 4)
- SUMO1 (small ubiquitin like modifier 1)
- TGFA (transforming growth factor alpha)
- TP63 (tumor protein p63)
- WNT10A (Wnt family member 10A)
- WNT10B (Wnt family member 10B)

Identifier: HP:0006485
Synonyms: Failure of development of incisor
Parent terms: is a Selective tooth agenesis; is a Abnormal number of incisors
Child terms with annotated genes: Agenesis of central incisor (14); Agenesis of lateral incisor (29); Agenesis of maxillary incisor (20); Agenesis of mandibular incisor (1)
